Organism: Caenorhabditis elegans
Source: WormEnrichr library Coexpression Predicted GO Cellular Component 2018
Set type: genes predicted for the term from their co-expression with genes already linked to it

Genes (150):
- hbl-1 (C2H2-type domain-containing protein;Hunchback-like protein)
- sma-9 (Transcription factor sma-9)
- klp-11 (Kinesin-like protein)
- kgb-1 (GLH-binding kinase 1)
- egl-30 (Guanine nucleotide-binding protein subunit alpha)
- unc-51 (Serine/threonine-protein kinase unc-51)
- his-71 (Histone H3.3 type 1)
- ceh-18 (Homeobox protein ceh-18;POU domain protein)
- T15B12.1 (Calponin-homology (CH) domain-containing protein)
- daf-4 (Cell surface receptor daf-4;Serine/threonine-protein kinase receptor;receptor protein serine/threonine kinase)
- hda-4 (Histone deacetylase 4)
- F11E6.8 (Protein kinase domain-containing protein;Serine-threonine/tyrosine-protein kinase catalytic domain-containing protein)
- unc-15 (Paramyosin)
- feh-1 (Amyloid beta A4 precursor protein-binding family B member 2-like;Protein Fe65 homolog)
- sup-37 (C2H2-type domain-containing protein)
- unc-23 (BAG domain-containing protein)
- unc-82 (Protein kinase domain-containing protein)
- zfh-2 (Zinc Finger and Homeobox;Zinc finger homeobox protein 4;Zinc finger protein)
- sel-7 (Putative transcription factor sel-7)
- trak-1 (HAP1 N-terminal domain-containing protein)
- tsp-11 (Tetraspanin)
- hif-1 (Hypoxia-inducible factor 1;PAS domain-containing protein)
- egl-13 (HMG box domain-containing protein;Transcription factor egl-13)
- unc-73 (CRAL-TRIO domain-containing protein;DH domain-containing protein;Rho guanine nucleotide exchange factor 26;Triple functional domain protein)
- rfip-1 (FIP-RBD domain-containing protein)
- mbl-1 (Muscleblind-like protein)
- gar-3 (Muscarinic acetylcholine receptor gar-3)
- tsp-14 (Tetraspanin-14)
- ldb-1 (LIM domain-binding protein 1;LIM interaction domain-containing protein)
- jac-1 (Fibronectin type-III domain-containing protein;Juxtamembrane domain-associated catenin)
- ptp-4A2 (TYR_PHOSPHATASE_2 domain-containing protein)
- ceh-48 (One cut domain family member)
- pef-1 (Serine/threonine-protein phosphatase with EF-hands pef-1)
- asd-2 (K Homology domain-containing protein;RNA-binding protein asd-2)
- mef-2 (MEF2 transcription factor homolog)
- zyx-1 (Zyxin)
- Y43E12A.2 (3CxxC-type domain-containing protein)
- unc-1 (Band 7 domain-containing protein;Protein unc-1)
- cdk-14 (Protein kinase domain-containing protein)
- sox-3 (Transcription factor sox-3)
- vha-12 (V-type proton ATPase subunit B 1)
- lin-14 (Protein lin-14)
- kin-36 (Protein kinase domain-containing protein)
- klp-3 (Kinesin-like protein;Kinesin-like protein klp-3)
- rcan-1 (Calcipressin-like protein)
- elp-1 (Echinoderm microtubule-associated protein-like elp-1;HELP domain-containing protein)
- F44A2.5 (MIF4G domain-containing protein)
- ZC190.4 (SAM domain-containing protein)
- rig-6 (Contactin rig-6)
- pat-4 (Integrin-linked protein kinase homolog pat-4)
- frm-2 (Moesin/ezrin/radixin homolog 1)
- etr-1 (RRM domain-containing protein)
- bam-2 (Neurexin-related protein bam-2)
- nhx-5 (Sodium/hydrogen exchanger)
- egl-44 (TEA domain-containing protein;Transcription enhancer factor-like protein egl-44)
- ttx-1 (Homeobox protein ttx-1)
- pry-1 (Axin-like protein pry-1)
- svh-5 (ETS domain-containing protein;Ets-domain protein)
- ncr-1 (NPC intracellular cholesterol transporter 1 homolog 1)
- sma-6 (Serine/threonine-protein kinase receptor sma-6)
- dyc-1 (Dystrophin-like protein 1)
- C18B2.4 (GRAM domain-containing protein)
- vhp-1 (Tyrosine-protein phosphatase vhp-1;protein-tyrosine-phosphatase)
- kin-29 (Serine/threonine-protein kinase kin-29)
- daf-5 (Ski protein homolog)
- kin-20 (Casein kinase I isoform delta)
- sup-12 (RRM domain-containing protein)
- nhr-3 (Nuclear hormone receptor family member nhr-3)
- sad-1 (Serine/threonine kinase SAD-1)
- twk-13 (Potassium channel domain-containing protein)
- unc-103 (Cyclic nucleotide-binding domain-containing protein;Potassium voltage-gated channel unc-103)
- nsy-4 (Clc-like protein)
- hlb-1 (Liprin-beta homolog)
- F47G4.4 (WD_REPEATS_REGION domain-containing protein)
- egl-15 (Myoblast growth factor receptor egl-15;receptor protein-tyrosine kinase)
- unc-95 (LIM domain-containing protein unc-95)
- lit-1 (Serine/threonine kinase NLK)
- deb-1 (Vinculin)
- mab-31 (Male abnormal protein mab-31)
- twk-18 (TWiK family of potassium channels protein 18)
- kin-2 (cAMP-dependent protein kinase regulatory subunit)
- sdpn-1 (SH3 domain-containing protein)
- smp-1 (Sema domain-containing protein;Semaphorin-1A)
- fos-1 (Transcription factor fos-1)
- ftt-2 (14-3-3 domain-containing protein;14-3-3-like protein 2)
- unc-97 (LIM domain-containing protein unc-97)
- wrk-1 (Ig-like domain-containing protein)
- lgc-39 (Ligand-Gated ion Channel)
- mca-2 (Calcium-transporting ATPase)
- elt-3 (Transcription factor elt-3)
- lgc-55 (Ligand-Gated ion Channel)
- rhgf-2 (DH domain-containing protein)
- rig-3 (Neuronal immunoglobulin domain-containing protein rig-3)
- atf-4 (Transcription factor atf-4 homolog)
- peb-1 (FLYWCH-type zinc finger-containing protein peb-1)
- zfp-1 (Zinc finger protein zfp-1)
- ccch-1 (C3H1-type domain-containing protein)
- bar-1 (Beta-catenin/armadillo-related protein 1)
- ptp-1 (Tyrosine-protein phosphatase 1)
- sem-4 (Spalt-like protein sem-4)
- zag-1 (Zinc finger E-box-binding homeobox protein zag-1)
- let-756 (Protein let-756)
- dre-1 (F-box domain-containing protein;F-box protein dre-1)
- tmd-2 (Tropomodulin)
- lim-9 (LIM domain protein;LIM zinc-binding domain-containing protein;Protein espinas)
- nhr-49 (NR LBD domain-containing protein;Nuclear hormone receptor family member nhr-49)
- ets-4 (Transcription factor ets-4)
- F54D1.6 (uncharacterized protein)
- elt-6 (Transcription factor elt-6)
- alp-1 (LIM zinc-binding domain-containing protein;PDZ and LIM domain protein Zasp)
- apl-1 (Amyloid-beta-like protein)
- unc-49 (Gamma-aminobutyric acid receptor subunit beta;Neur_chan_memb domain-containing protein;Neurotransmitter-gated ion-channel ligand-binding domain-containing protein;Neurotransmitter-gated ion-channel transmembrane domain-containing protein;uncharacterized protein)
- nlg-1 (Carboxylesterase type B domain-containing protein;Neuroligin-1)
- pan-1 (P-granule-associated novel protein 1)
- saeg-1 (Suppressor of activated egl-4 protein 1)
- mrp-1 (ABC-type glutathione-S-conjugate transporter)
- dnj-24 (J domain-containing protein)
- atf-2 (Transcription factor atf-2)
- exc-5 (DH domain-containing protein)
- hlh-30 (Helix-loop-helix protein 30)
- unc-68 (Ryanodine receptor)
- jmjd-3.1 (JmjC domain-containing protein;Lysine-specific demethylase jmjd-3.1)
- dyn-1 (Dynamin)
- madf-5 (Alcohol dehydrogenase transcription factor myb/sant-like protein)
- twk-31 (Potassium channel domain-containing protein)
- klf-3 (Kruppel-like factor 3)
- csnk-1 (Casein kinase I gamma)
- exc-7 (RRM domain-containing protein)
- gid-2 (RING-Gid-type domain-containing protein)
- ceh-88 (Homeobox domain-containing protein)
- blmp-1 (B lymphocyte-induced maturation protein 1 homolog)
- tag-343 (RNA polymerase II-associated factor 1 homolog)
- B0198.3 (Protein kinase domain-containing protein)
- camt-1 (Calmodulin-binding transcription activator homolog 1)
- plx-2 (Plexin-2)
- tax-6 (Serine/threonine-protein phosphatase 2B catalytic subunit)
- mvk-1 (GHMP kinase C-terminal domain-containing protein)
- klc-2 (Kinesin light chain)
- alg-1 (Protein argonaute-1)
- unc-115 (Actin-binding lim zn-finger protein limatin involved in axon guidance)
- acr-8 (AcetylCholine Receptor)
- myrf-1 (Myelin regulatory factor homolog 1, N-terminal)
- lin-1 (ETS domain-containing protein)
- pmk-3 (Mitogen-activated protein kinase pmk-3;mitogen-activated protein kinase)
- somi-1 (Zinc finger protein somi-1)
- daf-19 (RFX-like transcription factor daf-19)
- maph-1.1 (Microtubule-associated protein homolog maph-1.1)
- unc-96 (CRE-UNC-96 protein)
- eff-1 (Protein kinase domain-containing protein)
- svh-2 (Tyrosine-protein kinase receptor svh-2)

Gene list: cortical actin cytoskeleton (GO:0030864)
